Organism: Rattus norvegicus
Source: miEAA, SM2miR mature

microRNAs (25):
rno-miR-101a-3p rno-miR-10b-5p rno-miR-125b-5p rno-miR-137-3p rno-miR-140-3p rno-miR-152-3p rno-miR-181b-5p rno-miR-186-5p rno-miR-188-5p rno-miR-21-5p rno-miR-210-3p rno-miR-25-3p rno-miR-26a-5p rno-miR-29c-3p rno-miR-301a-3p rno-miR-30a-5p rno-miR-30c-5p rno-miR-328a-3p rno-miR-335 rno-miR-351-5p rno-miR-352 rno-miR-374-5p rno-miR-503-5p rno-miR-93-5p rno-miR-98-5p

microRNA set: Nicotine
